GO term: distal portion of axoneme
Species: Mus musculus
Database: Gene Ontology annotations
Description: The portion of the axoneme that is close to the tip of the cilium.
Identifier: GO:0120135
Synonyms: distal part of axoneme
Parent terms: is a cellular anatomical structure; part of axoneme
Aspect: cellular component
Evidence codes: IDA direct assay; IEA electronic annotation; ISO sequence orthology

Genes annotated directly (1):
- Dnah9 (dynein, axonemal, heavy chain 9): located in, IDA (part of multiciliated epithelial cell; part of trachea epithelium; part of 9+2 motile cilium) PMID:33347437; IEA; ISO
